Organism: Bos taurus
Source: Gene Ontology annotations
Aspect: molecular function
Evidence codes: IBA biological aspect of ancestor; IEA electronic annotation; ISS sequence or structural similarity

Genes annotated directly (8):
- POP1: contributes to, IBA; IEA
- POP4: contributes to, ISS
- POP5: contributes to, IEA; ISS | enables, IEA
- RPP21: contributes to, IEA
- RPP25: contributes to, IEA
- RPP30: contributes to, IEA
- RPP38: contributes to, IBA; IEA
- RPP40: contributes to, IBA; IEA

Genes annotated directly: enables, IEA (6):
Bos taurus (cattle) Nuclear RNase P (ENSBTAG00000044337.3), Bos taurus (cattle) Nuclear RNase P (ENSBTAG00000044427.2), Bos taurus (cattle) Nuclear RNase P (ENSBTAG00000044600.2), Bos taurus (cattle) Nuclear RNase P (ENSBTAG00000045394.3, ENSBTAG00000048405.2), Bos taurus (cattle) Nuclear RNase P (ENSBTAG00000063290.1), PRORP

Complexes and other annotated entities (3):
- ribonuclease P RNA component: enables, IEA
- microRNA mir-685: enables, IEA
- long non-coding RNA NONBTAT001171.2: enables, IEA

GO term: ribonuclease P activity
Catalysis of the endonucleolytic cleavage of RNA, removing 5' extra nucleotides from tRNA precursor.
Identifier: GO:0004526
Synonyms: RNase P; tRNA 5' leader endonuclease activity
Parent terms: is a tRNA-specific ribonuclease activity; is a RNA endonuclease activity producing 5'-phosphomonoesters, hydrolytic mechanism
